Curated Gene Ontology annotations of one organism
Evidence codes: EXP inferred from experiment; IDA direct assay

UDP-glucosyltransferase activity (molecular function, GO:0035251)
- UGT74AC1 (Mogroside I-E synthase): enables, IDA PMID:25759326

cucurbitadienol synthase activity (molecular function, GO:0034076)
- CBQ (Cucurbitadienol synthase): enables, IDA PMID:25759326; enables, EXP PMID:27821754; enables, EXP PMID:29192442

epoxide hydrolase activity (molecular function, GO:0004301)
- EPH1 (Epoxide hydrolase 1): enables, EXP PMID:27821754
- EPH3 (Epoxide hydrolase 3): enables, EXP PMID:27821754
- EPH2 (Epoxide hydrolase 2): enables, EXP PMID:27821754

oxidoreductase activity, acting on paired donors, with incorporation or reduction of molecular oxygen, reduced flavin or flavoprotein as one donor, and incorporation of one atom of oxygen (molecular function, GO:0016712)
- CYP87D18 (Cucurbitadienol 11-hydroxylase): enables, IDA PMID:26903528

rRNA N-glycosylase activity (molecular function, GO:0030598)
- P83323 (Ribosome-inactivating protein momorgrosvin): enables, IDA PMID:11205869

negative regulation of translation (biological process, GO:0017148)
- P83323: involved in, IDA PMID:11205869

Organism: Siraitia grosvenorii
